Organism: Homo sapiens
Source: Enrichr library PFOCR Pathways 2023
Set type: genes read from a pathway figure of a published paper
Resource: https://pfocr.wikipathways.org/

Genes (48):
- ACVR2B (activin A receptor type 2B)
- AMH (anti-Mullerian hormone)
- AMHR2 (anti-Mullerian hormone receptor type 2)
- BMP2 (bone morphogenetic protein 2)
- BMP4 (bone morphogenetic protein 4)
- BMP6 (bone morphogenetic protein 6)
- BMP8B (bone morphogenetic protein 8b)
- BMPR2 (bone morphogenetic protein receptor type 2)
- CHRD (chordin)
- CUL1 (cullin 1)
- DAXX (death domain associated protein)
- DCN (decorin)
- E2F4 (E2F transcription factor 4)
- EP300 (EP300 lysine acetyltransferase)
- FST (follistatin)
- ID2 (inhibitor of DNA binding 2)
- ID4 (inhibitor of DNA binding 4)
- IDS (iduronate 2-sulfatase)
- INHBA (inhibin subunit beta A)
- INHBB (inhibin subunit beta B)
- INHBC (inhibin subunit beta C)
- INHBE (inhibin subunit beta E)
- LEFTY1 (left-right determination factor 1)
- LEFTY2 (left-right determination factor 2)
- MAPK1 (mitogen-activated protein kinase 1)
- MYC (MYC proto-oncogene, bHLH transcription factor)
- NODAL (nodal growth differentiation factor)
- NOG (noggin)
- PPP2CA (protein phosphatase 2 catalytic subunit alpha)
- PPP2CB (protein phosphatase 2 catalytic subunit beta)
- RBL1 (RB transcriptional corepressor like 1)
- RBX1 (ring-box 1)
- RBX1-PS
- RHOA (ras homolog family member A)
- ROCK1 (Rho associated coiled-coil containing protein kinase 1)
- SKP1 (S-phase kinase associated protein 1)
- SMAD2 (SMAD family member 2)
- SMAD3 (SMAD family member 3)
- SMAD4 (SMAD family member 4)
- SMAD7 (SMAD family member 7)
- SMURF1 (SMAD specific E3 ubiquitin protein ligase 1)
- SMURF2 (SMAD specific E3 ubiquitin protein ligase 2)
- TGFB1 (transforming growth factor beta 1)
- TGFB2 (transforming growth factor beta 2)
- TGFBR1 (transforming growth factor beta receptor 1)
- THBS1 (thrombospondin 1)
- THBS3 (thrombospondin 3)
- TNF (tumor necrosis factor)

Gene set: PMC3634825 F2
Study: PMC3634825
